GO term: negative regulation of p38MAPK cascade
Species: Macaca mulatta
Database: Gene Ontology annotations
Description: Any process that stops, prevents or reduces the frequency, rate or extent of p38MAPK cascade.
Identifier: GO:1903753
Synonyms: down regulation of p38 cascade; down regulation of p38 MAPK cascade; down regulation of p38MAPK cascade; down-regulation of p38 cascade; down-regulation of p38 MAPK cascade; down-regulation of p38MAPK cascade
Parent terms: is a negative regulation of MAPK cascade; is a regulation of p38MAPK cascade
Regulates: negatively regulates p38MAPK cascade
Aspect: biological process
Evidence codes: IBA biological aspect of ancestor; IEA electronic annotation

Genes annotated directly (1):
- DUSP1 (dual specificity phosphatase 1): involved in, IBA; IEA

Genes annotated directly: involved in, IEA (7):
DSG3, DLG1, DUSP10, CYLD, EZR, PTPN22, TREM2
